Rap-like gtpase activating proteins (RAPGAP)
Drosophila melanogaster, FlyBase gene groups

Identifier: FBgg0000327
Parent terms: subgroup of Ras gtpase activating proteins (RASGAP)

Members (4):
- CG5521 (uncharacterized protein)
- RapGAP1 (Rap GTPase activating protein 1)
- rsh (radish)
- gig (gigas)
